Organism: Candida dubliniensis CD36
Source: Gene Ontology annotations
Aspect: biological process
Evidence codes: IEA electronic annotation

Genes annotated directly (1):
- IPL1 (aurora kinase): acts upstream of or within, IEA

GO term: positive regulation of mitotic cell cycle spindle assembly checkpoint
Any process that increases the rate, frequency, or extent of the mitotic cell cycle spindle assembly checkpoint, a cell cycle checkpoint that delays the metaphase/anaphase transition of a mitotic nuclear division until the spindle is correctly assembled and chromosomes are attached to the spindle.
Identifier: GO:0090267
Parent terms: is a positive regulation of cell cycle process; is a positive regulation of spindle checkpoint; is a regulation of mitotic cell cycle spindle assembly checkpoint
Regulates: positively regulates mitotic spindle assembly checkpoint signaling
